# meiotic DNA double-strand break formation

Organism: Candida parapsilosis CDC317
Source: Gene Ontology annotations
Aspect: biological process
Evidence codes: IEA electronic annotation

The cell cycle process in which double-strand breaks are generated at defined hotspots throughout the genome during meiosis I. This results in the initiation of meiotic recombination.

Genes annotated directly (2):
- RAD50 (MRX complex DNA-binding subunit): acts upstream of or within, IEA
- MRE11 (MRX complex nuclease subunit): acts upstream of or within, IEA

Identifier: GO:0042138
Parent terms: is a DNA metabolic process; is a meiosis I cell cycle process
